Organism: Caenorhabditis elegans
Source: Alliance of Genome Resources curated wild-type expression

Genes expressed here (2):
- bli-1 (Cuticle collagen bli-1): (L4 larva Ce, expression assay) PMID:38924277
- dmd-3 (Doublesex- and mab-3-related transcription factor dmd-3): (Nematoda Life Stage, in situ reporter) PMID:18550714

Structure: hyp13
male-specific, bi-nucleated hypodermal cell formed by the sisters of T.
Identifier: WBbt:0007853
Parent terms: is a male-specific anatomical entity; is a hypodermal cell; is a syncytium
